Organism: Canis lupus familiaris
Source: Gene Ontology annotations
Aspect: biological process
Evidence codes: IBA biological aspect of ancestor; IEA electronic annotation; ISA sequence alignment

Genes annotated directly (3):
- CHRNA7 (cholinergic receptor nicotinic alpha 7 subunit): involved in, IBA
- KCNMA1 (potassium calcium-activated channel subfamily M alpha 1): involved in, IBA; IEA; ISA PMID:8973172
- PIEZO1 (piezo type mechanosensitive ion channel component 1): involved in, IBA

Genes annotated directly: involved in, IEA (33):
- RIMS1
- NALCN (sodium leak channel, non-selective)
- KIF5B (kinesin family member 5B)
- KCNJ11 (potassium inwardly rectifying channel subfamily J member 11)
- NEDD4 (NEDD4 E3 ubiquitin protein ligase)
- RIMS4
- KCNQ1 (potassium voltage-gated channel subfamily Q member 1)
- KCNH6 (potassium voltage-gated channel subfamily H member 6)
- CHRNE (cholinergic receptor nicotinic epsilon subunit)
- NEDD4L (NEDD4 like E3 ubiquitin protein ligase)
- RIMS2
- KCNA1 (potassium voltage-gated channel subfamily A member 1)
- SLC39A8 (solute carrier family 39 member 8)
- GRM1 (glutamate metabotropic receptor 1)
- KCNH3 (potassium voltage-gated channel subfamily H member 3)
- HCN4 (hyperpolarization activated cyclic nucleotide gated potassium channel 4)
- HCN1 (hyperpolarization activated cyclic nucleotide gated potassium channel 1)
- CHRNA1 (cholinergic receptor nicotinic alpha 1 subunit)
- DLG1 (discs large MAGUK scaffold protein 1)
- SCN11A (sodium voltage-gated channel alpha subunit 11)
- KCNA5 (potassium voltage-gated channel subfamily A member 5)
- KCNJ13 (potassium inwardly rectifying channel subfamily J member 13)
- HCN3 (hyperpolarization activated cyclic nucleotide gated potassium channel 3)
- ABCB5 (ATP binding cassette subfamily B member 5)
- LRRK2 (leucine rich repeat kinase 2)
- RIMS3
- SCN10A (sodium voltage-gated channel alpha subunit 10)
- HCN2 (hyperpolarization activated cyclic nucleotide gated potassium and sodium channel 2)
- GBA1 (glucosylceramidase beta 1)
- KCNH2 (potassium voltage-gated channel subfamily H member 2)
- ACTN2 (actinin alpha 2)
- RANGRF (RAN guanine nucleotide release factor)
- KCNK16 (potassium two pore domain channel subfamily K member 16)

Genes annotated directly: involved in, IBA; IEA (10):
POPDC3, KCNH1, KCNH5, KCNH4, KCNH8, GRIN1, POPDC1, CAV3, POPDC2, KCNH7

Further genes annotated to more specific terms (202):
A0A8I3MQN7, A0A8I3NFJ8, A0A8I3P4I4, A0A8I3PYI8, ABCD1, ADRB2, AKAP6, AKAP9, ALB, ASIC3, ASIC5, ATP1B1, ATP2A2, ATP5IF1, BCL2, BCO2, BEGAIN, BNIP3, CACNA1B, CACNA1D, CACNA1I, CACNA2D1, CACNB2, CASQ2, CAV1,
CBLN1, CCN6, CD36, CFTR, CHRM1, CHRNA10, CHRNA2, CHRNA3, CHRNA4, CHRNA5, CHRNA6, CHRNA9, CHRNB1, CHRNB2, CHRNB3, CHRNB4, CHRND, CHRNG, CLCN2, CNGB1, CTNNA3, CUX2, DSC2, DSG2, DSP,
FXYD1, GABRA1, GABRA2, GABRA3, GABRA4, GABRA5, GABRB2, GABRB3, GABRD, GABRE, GABRG1, GABRG2, GABRG3, GJA5, GLRA1, GLRA2, GLRA3, GLRA4, GLRB, GLRX, GNA11, GNA14, GNA15, GRIA1, GRIA3,
GRID1, GRID2, GRIK2, GRIK3, GRIK5, GRIN2A, GRIN2B, GRIN2C, GRIN2D, GRIN3A, GRIN3B, GRM5, HTR3A, IFI6, INSYN1, INSYN2A, KCNA10, KCNA2, KCNA3, KCNA4, KCNA6, KCNA7, KCNAB2, KCNB1, KCNB2,
KCNC1, KCNC2, KCNC3, KCNC4, KCND1, KCND2, KCND3, KCNE2, KCNE3, KCNE5, KCNF1, KCNG1, KCNG3, KCNG4, KCNIP2, KCNJ8, KCNJ9, KCNK1, KCNK10, KCNK12, KCNK13, KCNK15, KCNK17, KCNK18, KCNK3,
KCNK4, KCNK5, KCNK6, KCNK7, KCNK9, KCNMB1, KCNMB3, KCNMB4, KCNQ3, KCNS1, KCNS2, KCNS3, KCNV1, KCNV2, MAPK8IP2, MFN1, MLLT11, MTLN, MTOR, MYH14, MYOC, NALF1, NETO1, NLGN1, NLGN2,
NOS1, NPAS4, NPR2, NPS, NPY2R, OPRD1, P2RX1, P2RX2, P2RX3, P2RX4, P2RX5, P2RX6, P2RX7, PID1, PINK1, PIP5KL1, PKP2, PRELID1, PRKN, PTPN3, RGS7BP, RNF207, RYR2, SCN1A, SCN1B,
SCN2A, SCN2B, SCN3A, SCN3B, SCN4A, SCN5A, SCN8A, SCN9A, SHANK1, SHANK3, SLC24A4, SLC4A11, SLC4A3, SLMAP, SMAD7, SNTA1, STX1B, TMEM25, TPC3, TRDN, TRPC4, TRPV1, TUSC2, UCP2, UNC80,
VCP, VPS54

GO term: regulation of membrane potential
Any process that modulates the establishment or extent of a membrane potential, the electric potential existing across any membrane arising from charges in the membrane itself and from the charges present in the media on either side of the membrane.
Identifier: GO:0042391
Parent terms: is a regulation of biological quality
Child terms with annotated genes: action potential (73); regulation of membrane depolarization (22); stabilization of membrane potential (15); negative regulation of membrane potential (3); positive regulation of membrane potential (5); regulation of mitochondrial membrane potential (22); membrane depolarization (36); regulation of resting membrane potential (3); regulation of postsynaptic membrane potential (67); membrane hyperpolarization (2); regulation of membrane repolarization (22); membrane repolarization (16); regulation of cardiac muscle cell membrane potential (3); modulation of excitatory postsynaptic potential (13); modulation of inhibitory postsynaptic potential (1); regulation of action potential (26); regulation of presynaptic membrane potential (15)
